Organism: Homo sapiens
Source: miEAA, NPInter mature

microRNAs (1):
- hsa-miR-16-1-3p

microRNA set: RP1L1
